# oxidised low-density lipoprotein particle clearance

Organism: Danio rerio
Source: Gene Ontology annotations
Aspect: biological process
Evidence codes: IGI genetic interaction

The process in which an oxidised low-density lipoprotein particle is removed from the blood via receptor-mediated endocytosis and its constituent parts degraded.

Genes annotated directly (1):
- stab2 (stabilin 2): acts upstream of or within, IGI with ZFIN:ZDB-GENO-230908-5 PMID:35247629

Identifier: GO:0150024
Synonyms: ox-LDL particle clearance; oxidised LDL particle clearance; oxidized LDL particle clearance; oxidized low-density lipoprotein particle clearance; oxLDL particle clearance
Parent terms: is a plasma lipoprotein particle clearance
